Set: scotoma
Species: Homo sapiens
Database: Harmonizome dataset DISEASES Text-mining Gene-Disease Association Evidence Scores
Set type: disease
Association: gene-disease associations from automated text-mining of biomedical literature
Measurement: association by text-mining

Genes (61):
ABCA4, PRL, VARS1, GUCY2D, PRPF3, TECTA, BMP8B, EIF4G2, C1QTNF5, FBXW2, TRPM1, DLG3, PRPH2, RDH5, RING1, RHO, RNF112, AQP4, EFEMP1, NR2E3, BAK1, EED, CYP4V2, ALAS1, TTPA,
TIMP3, NOVA2, ATP6AP2, DPYSL5, HNMT, ATP1A2, RCVRN, RER1, OPA1, PRSS21, NOTCH1, EXTL3, RPGR, BEST1, LAMP2, SLC17A5, NDUFA5, LYVE1, WDFY2, SCN1A, PROS1, CACNA1A, CALCA, AIF1, PPP1R12A,
PPT1, PIDD1, CYCS, CTSC, FOS, NPR1, GUCY2C, PDE5A, NOTCH3, MMP14, NOTCH4
